branch elongation of an epithelium
Mus musculus, Gene Ontology annotations

The growth process in which a branch increases in length from its base to its tip.

Identifier: GO:0060602
Parent terms: is a axis elongation; part of morphogenesis of a branching epithelium
Child terms with annotated genes: bud outgrowth involved in lung branching (4); bud elongation involved in lung branching (7); primary prostatic bud elongation (2); prostate epithelial cord elongation (3); branch elongation involved in salivary gland morphogenesis (2); branch elongation involved in ureteric bud branching (1); branch elongation involved in mammary gland duct branching (6)
Aspect: biological process
Evidence codes: IMP mutant phenotype

Genes annotated directly (1):
- Hoxd13 (homeobox D13): acts upstream of or within, IMP (occurs in anterior prostate gland) PMID:9097018

Further genes annotated to more specific terms (18):
Areg Bmp4 Esr1 Fgf1 Fgf10 Fgfr2 Med1 Rdh10 Shh Sox9 Spry1 Spry2 Tfap2c Tgfb1 Tmtc3 Tnc Wnt5a Yap1
